Phenotype: argininuria
Species: Mus musculus
Database: Mouse Genome Informatics, Mammalian Phenotype annotations of single-gene genotypes
Description: excretion of excessive amounts of arginine in the urine
Identifier: MP:0020401
Synonyms: increased urine arginine level
Parent terms: is a aminoaciduria; is a increased arginine level

Genes whose perturbation gives this phenotype (4):
- Slc7a9 (solute carrier family 7 (cationic amino acid transporter, y+ system), member 9): Slc7a9<tm1Nune>/Slc7a9<tm1Nune> PMID:12915471; Slc7a9<tm1Nune>/Slc7a9<+> PMID:12915471
- Slc3a1 (solute carrier family 3, member 1): Slc3a1<pbl>/Slc3a1<pbl> PMID:12923163; Slc3a1<m1Crl>/Slc3a1<m1Crl> PMID:25048459
- Slc7a7 (solute carrier family 7 (cationic amino acid transporter, y+ system), member 7): Slc7a7<em1Lbu>/Slc7a7<em1Lbu> PMID:32504080
- Hnf1a (HNF1 homeobox A): Hnf1a<tm1Mya>/Hnf1a<tm1Mya> PMID:8598044; Hnf1a<tm2Mya>/Hnf1a<tm2Mya> PMID:8598044
